Gene set: LINC01694
Species: Homo sapiens
Database: Enrichr library lncHUB lncRNA Co-Expression
Set type: genes whose expression correlates most with the named gene across public RNA-seq samples
Resource: https://amp.pharm.mssm.edu/lnchub/

Genes (100):
- OR2L2 (olfactory receptor family 2 subfamily L member 2)
- SCN4B (sodium voltage-gated channel beta subunit 4)
- CRLF3 (cytokine receptor like factor 3)
- CCDC3 (coiled-coil domain containing 3)
- C11orf21 (chromosome 11 open reading frame 21)
- ACAP1 (ArfGAP with coiled-coil, ankyrin repeat and PH domains 1)
- TMC8 (transmembrane channel like 8)
- STARD9 (StAR related lipid transfer domain containing 9)
- PPM1F (protein phosphatase, Mg2+/Mn2+ dependent 1F)
- CCDC144NL (CCDC144A N-terminal like (pseudogene))
- NFATC3 (nuclear factor of activated T cells 3)
- DNHD1 (dynein heavy chain domain 1)
- TSPAN32 (tetraspanin 32)
- FAM78A (family with sequence similarity 78 member A)
- EP400 (E1A binding protein p400)
- PAX9 (paired box 9)
- ZNF556 (zinc finger protein 556)
- E2F2 (E2F transcription factor 2)
- SFPQ (splicing factor proline and glutamine rich)
- OR6A2 (olfactory receptor family 6 subfamily A member 2)
- PAX1 (paired box 1)
- ZSCAN4 (zinc finger and SCAN domain containing 4)
- C1QTNF12 (C1q and TNF related 12)
- C20orf203 (chromosome 20 open reading frame 203)
- FMNL1 (formin like 1)
- SIX1 (SIX homeobox 1)
- RBM46 (RNA binding motif protein 46)
- ZAP70 (zeta chain of T cell receptor associated protein kinase 70)
- ADAMTS20 (ADAM metallopeptidase with thrombospondin type 1 motif 20)
- SRSF2 (serine and arginine rich splicing factor 2)
- PTPN7 (protein tyrosine phosphatase non-receptor type 7)
- GRK7 (G protein-coupled receptor kinase 7)
- MSH5 (mutS homolog 5)
- LTB4R (leukotriene B4 receptor)
- HSF5 (heat shock transcription factor 5)
- NTF4 (neurotrophin 4)
- TESPA1 (thymocyte expressed, positive selection associated 1)
- ZNF70 (zinc finger protein 70)
- TBX1 (T-box transcription factor 1)
- CHRM4 (cholinergic receptor muscarinic 4)
- CEP128 (centrosomal protein 128)
- TEX10 (testis expressed 10)
- CARMIL2 (capping protein regulator and myosin 1 linker 2)
- GAS6 (growth arrest specific 6)
- PTPN2 (protein tyrosine phosphatase non-receptor type 2)
- BCL11A (BCL11 transcription factor A)
- KREMEN2 (kringle containing transmembrane protein 2)
- JAG2 (jagged canonical Notch ligand 2)
- NKX2-4 (NK2 homeobox 4)
- RAC2 (Rac family small GTPase 2)
- ARHGAP4 (Rho GTPase activating protein 4)
- TUBB (tubulin beta class I)
- SEPTIN6 (septin 6)
- DLK2 (delta like non-canonical Notch ligand 2)
- NUP188 (nucleoporin 188)
- FOXN1 (forkhead box N1)
- MTA2 (metastasis associated 1 family member 2)
- VAV1 (vav guanine nucleotide exchange factor 1)
- TTC24 (tetratricopeptide repeat domain 24)
- BRD1 (bromodomain containing 1)
- CBFA2T3 (CBFA2/RUNX1 partner transcriptional co-repressor 3)
- TMEM131L (transmembrane 131 like)
- TFDP3 (transcription factor Dp family member 3)
- DBF4B (DBF4B-CDC7 kinase regulatory subunit)
- ELL (elongation factor for RNA polymerase II)
- PLTP (phospholipid transfer protein)
- OR2L3 (olfactory receptor family 2 subfamily L member 3)
- ZNF207 (zinc finger protein 207)
- GARIN5B (golgi associated RAB2 interactor family member 5B)
- FANCA (FA complementation group A)
- HNRNPD (heterogeneous nuclear ribonucleoprotein D)
- MPL (MPL proto-oncogene, thrombopoietin receptor)
- BCL11B (BCL11 transcription factor B)
- NLRC3 (NLR family CARD domain containing 3)
- TFDP2 (transcription factor Dp-2)
- OR10A4 (olfactory receptor family 10 subfamily A member 4)
- ANAPC1 (anaphase promoting complex subunit 1)
- MEIG1 (meiosis/spermiogenesis associated 1)
- ADA (adenosine deaminase)
- MPHOSPH9 (M-phase phosphoprotein 9)
- PHEX (phosphate regulating endopeptidase X-linked)
- TREML2 (triggering receptor expressed on myeloid cells like 2)
- RASGRP2 (RAS guanyl releasing protein 2)
- PLCB2 (phospholipase C beta 2)
- RRP1B (ribosomal RNA processing 1B)
- DIPK2A (divergent protein kinase domain 2A)
- MRE11 (MRE11 double strand break repair nuclease)
- ZBED4 (zinc finger BED-type containing 4)
- NOBOX (NOBOX oogenesis homeobox)
- SPN (sialophorin)
- POLE (DNA polymerase epsilon, catalytic subunit)
- MAP4K2 (mitogen-activated protein kinase kinase kinase kinase 2)
- NFKB1 (nuclear factor kappa B subunit 1)
- PRSS16 (serine protease 16)
- ATAD5 (ATPase family AAA domain containing 5)
- TP73 (tumor protein p73)
- ITPRIPL1 (ITPRIP like 1)
- TRAF3IP3 (TRAF3 interacting protein 3)
- RBM14 (RNA binding motif protein 14)
- TDRD15 (tudor domain containing 15)
